# nuclease activity

Organism: Pseudomonas aeruginosa PAO1
Source: Gene Ontology annotations
Aspect: molecular function
Evidence codes: IEA electronic annotation

Catalysis of the cleavage of ester linkages within nucleic acids.

Genes annotated directly: enables, IEA (10):
- PA0978 (hypothetical protein)
- crc (catabolite repression control protein)
- rnr (exoribonuclease R)
- PA0257 (hypothetical protein)
- PA4172 (nuclease)
- xthA (exonuclease III)
- PA1938 (hypothetical protein)
- endA (DNA-specific endonuclease I)
- PA0987 (hypothetical protein)
- PA1865 (Fanconi-associated nuclease)

Further genes annotated to more specific terms (58):
- dnaQ (DNA polymerase III subunit epsilon)
- pys2 (pyocin-S2)
- PA3200 (hypothetical protein)
- fimT (type 4 fimbrial biogenesis protein FimT)
- polB (DNA polymerase II)
- eddB (extracelullar DNA degradation protein EddB)
- rnc (ribonuclease III)
- mutM (formamidopyrimidine-DNA glycosylase)
- PA3614 (hypothetical protein)
- PA3951 (hypothetical protein)
- PA4282 (exonuclease)
- rnhA (ribonuclease HI)
- PA2732 (hypothetical protein)
- sbcD (exonuclease SbcD)
- PA1675 (hypothetical protein)
- dnaE (DNA polymerase III subunit alpha)
- uvrB (excinuclease ABC subunit B)
- PA5048 (nuclease)
- PA0669 (error-prone DNA polymerase)
- PA0099 (hypothetical protein)
- PA3232 (DNA polymerase III subunit epsilon)
- sbcB (exonuclease I)
- ruvC (crossover junction endodeoxyribonuclease RuvC)
- PA3982 (metalloprotease)
- dnaN (DNA polymerase III subunit beta)
- pnp (polynucleotide phosphorylase)
- nth (endonuclease III)
- recB (exodeoxyribonuclease V subunit beta)
- rnt (ribonuclease T)
- uvrC (excinuclease ABC subunit C)
- PA0820 (hypothetical protein)
- PA3727 (hypothetical protein)
- rnhB (ribonuclease HII)
- PA1012 (hypothetical protein)
- recJ (single-stranded-DNA-specific exonuclease RecJ)
- rne (ribonuclease E)
- PA1327 (protease)
- uvrA (excinuclease ABC subunit A)
- PA1575 (hypothetical protein)
- PA5335 (hypothetical protein)
- recA (recombinase A)
- rnpA (ribonuclease P)
- PA2138 (multifunctional non-homologous end joining protein LigD)
- holB (DNA polymerase III subunit delta')
- polA (DNA polymerase I)
- xseA (exodeoxyribonuclease VII large subunit)
- PA0404 (Holliday junction resolvase)
- recD (exodeoxyribonuclease V subunit alpha)
- PA3866 (pyocin protein)
- rph (ribonuclease PH)
- rnd (ribonuclease D)
- recC (exodeoxyribonuclease V subunit gamma)
- PA2462 (hypothetical protein)
- PA2959 (hypothetical protein)
- orn (oligoribonuclease)
- pilU (twitching motility protein PilU)
- xseB (exodeoxyribonuclease VII small subunit)
- cafA (cytoplasmic axial filament protein)

Identifier: GO:0004518
Parent terms: is a catalytic activity, acting on a nucleic acid
Child terms with annotated genes: endonuclease activity (36); exonuclease activity (32); DNA nuclease activity (30); RNA nuclease activity (23)
